Organism: Homo sapiens
Source: Harmonizome dataset DISEASES Text-mining Gene-Disease Association Evidence Scores
Set type: disease
Association: gene-disease associations from automated text-mining of biomedical literature
Measurement: association by text-mining

Genes (38):
AFP, AEN, AMPD2, AMPD3, GPC3, MLANA, PLAG1, AMPD1, KRT7, GGT2P, ANO1, EPHX1, WAPL, TFE3, RRAD, XRCC6, DCXR, CD34, MB, PRKDC, TNFAIP2, GGT1, KITLG, MITF, GLUL,
SMUG1, LGALS1, RASSF1, TIMP3, AR, CDK1, CYP3A4, KRT19, CDH1, PDPN, CDKN2A, FUT4, GFAP

Gene list: liver neoplasm
